GO0031100 organ regeneration
Homo sapiens, miEAA, miRWalk GO mature

microRNAs (148):
hsa-let-7a-5p, hsa-miR-129-5p, hsa-miR-519a-3p, hsa-miR-185-5p, hsa-let-7f-5p, hsa-miR-193b-3p, hsa-miR-204-5p, hsa-miR-30a-5p, hsa-miR-19b-3p, hsa-miR-20a-5p, hsa-miR-342-5p, hsa-miR-328-3p, hsa-miR-128-3p, hsa-miR-27b-3p, hsa-miR-21-5p, hsa-miR-505-3p, hsa-let-7b-5p, hsa-miR-27a-3p, hsa-miR-1-3p, hsa-miR-141-3p, hsa-miR-1296-5p, hsa-miR-515-3p, hsa-miR-20b-5p, hsa-miR-423-3p, hsa-miR-155-5p,
hsa-miR-215-5p, hsa-miR-26a-5p, hsa-miR-363-3p, hsa-miR-96-5p, hsa-miR-519c-3p, hsa-miR-590-3p, hsa-miR-125a-5p, hsa-miR-365a-3p, hsa-miR-182-5p, hsa-miR-633, hsa-miR-9-5p, hsa-miR-23b-3p, hsa-miR-203a-3p, hsa-miR-183-5p, hsa-miR-505-5p, hsa-miR-19a-3p, hsa-miR-1226-3p, hsa-miR-25-3p, hsa-miR-424-5p, hsa-miR-17-5p, hsa-miR-877-3p, hsa-miR-181a-5p, hsa-miR-10b-5p, hsa-miR-130a-3p, hsa-miR-196a-5p,
hsa-miR-30c-5p, hsa-miR-93-5p, hsa-miR-138-5p, hsa-miR-330-5p, hsa-miR-15a-5p, hsa-miR-193a-5p, hsa-miR-132-3p, hsa-miR-10a-5p, hsa-miR-106a-5p, hsa-miR-205-5p, hsa-let-7i-5p, hsa-miR-484, hsa-miR-30b-5p, hsa-miR-299-5p, hsa-miR-302c-3p, hsa-let-7b, hsa-miR-103a-3p, hsa-miR-34b-3p, hsa-let-7e-5p, hsa-miR-16-5p, hsa-miR-1180-3p, hsa-miR-425-5p, hsa-miR-144-3p, hsa-miR-31-5p, hsa-miR-520b-3p,
hsa-miR-372-3p, hsa-miR-125b-5p, hsa-miR-1260b, hsa-miR-145-5p, hsa-miR-942-5p, hsa-miR-28-5p, hsa-miR-106b-5p, hsa-miR-200b-3p, hsa-miR-34c-5p, hsa-miR-615-3p, hsa-let-7e, hsa-miR-146b-5p, hsa-miR-429, hsa-miR-93-3p, hsa-miR-519b-3p, hsa-miR-19b-1-5p, hsa-miR-107, hsa-miR-29b-3p, hsa-miR-195-5p, hsa-miR-375-3p, hsa-miR-744-5p, hsa-miR-296-5p, hsa-miR-335-5p, hsa-miR-639, hsa-miR-320a-3p,
hsa-miR-520h, hsa-miR-449a, hsa-miR-346, hsa-miR-200c-3p, hsa-miR-338-3p, hsa-miR-122-5p, hsa-miR-146a-5p, hsa-miR-345-5p, hsa-miR-208b-3p, hsa-miR-199a-5p, hsa-miR-26b-5p, hsa-miR-663a, hsa-miR-1909-5p, hsa-miR-298, hsa-miR-23a-3p, hsa-miR-34a-5p, hsa-miR-326, hsa-miR-1229-3p, hsa-miR-376a-5p, hsa-miR-519e-3p, hsa-miR-124-3p, hsa-miR-151a-3p, hsa-miR-208a-3p, hsa-miR-302a-3p, hsa-miR-24-3p,
hsa-miR-519d-3p, hsa-miR-374b-5p, hsa-miR-192-5p, hsa-miR-503-5p, hsa-miR-520a-3p, hsa-miR-98-5p, hsa-miR-221-3p, hsa-miR-126-5p, hsa-miR-657, hsa-miR-100-5p, hsa-miR-130b-3p, hsa-miR-223-3p, hsa-miR-16-1-3p, hsa-miR-572, hsa-miR-101-3p, hsa-miR-15b-5p, hsa-miR-652-3p, hsa-miR-92a-3p, hsa-miR-200a-3p, hsa-miR-654-3p, hsa-miR-331-3p, hsa-miR-126-3p, hsa-miR-18a-5p
